# Pseudobulbar signs

Organism: Homo sapiens
Source: Human Phenotype Ontology gene annotations

Pseudobulbar signs result from injury to an upper motor neuron lesion to the corticobulbar pathways in the pyramidal tract. Patients have difficulty chewing, swallowing and demonstrate slurred speech (often initial presentation) as well as abnormal behavioral symptoms such as inappropriate emotional outbursts of uncontrolled laughter or weeping etc.

Genes with this phenotype in their diseases (11):
- GM2A (ganglioside GM2 activator): GM2 gangliosidosis, AB variant (ORPHA:309246, occasional)
- FBLN1 (fibulin 1): FBLN1-related developmental delay-central nervous system anomaly-syndactyly syndrome (ORPHA:404451, frequent)
- TMEM63B (transmembrane protein 63B): developmental and epileptic encephalopathy 118 (OMIM:621250, 1/1)
- SPG7 (SPG7 matrix AAA peptidase subunit, paraplegin): Primary lateral sclerosis (ORPHA:35689, frequent)
- ADSS1 (adenylosuccinate synthase 1): Adenylosuccinate synthetase-like 1-related distal myopathy (ORPHA:482601, very rare)
- NOTCH3 (notch receptor 3): autosomal recessive cerebral arteriopathy with subcortical infarcts and leukoencephalopathy 1 (OMIM:621295, 1/1)
- HTRA1 (HtrA serine peptidase 1): cerebral arteriopathy, autosomal recessive, with subcortical infarcts and leukoencephalopathy 2 (OMIM:600142, 6/6)
- LMNB1 (lamin B1): Adult-onset autosomal dominant leukodystrophy (ORPHA:99027, occasional)
- DNMT1 (DNA methyltransferase 1): Autosomal dominant cerebellar ataxia-deafness-narcolepsy syndrome (ORPHA:314404, occasional)
- ASPA (aspartoacylase): Severe Canavan disease (ORPHA:314911, very rare)
- AP4M1 (adaptor related protein complex 4 subunit mu 1): hereditary spastic paraplegia 50 (OMIM:612936)

Further genes annotated to more specific terms (23):
ACTB, ADGRG1, ALDH18A1, ALDH3A2, ALS2, B4GALNT1, CYP27A1, DCTN1, ERLIN2, FIG4, HMBS, NEFH, NONO, NUS1, PI4KA, PRPH, PUS3, RARS1, SEC31A, SOD1, SRPX2, TGM6, ZFYVE26

Identifier: HP:0002200
Synonyms: Pseudobulbar symptoms
Parent terms: is a Abnormal nervous system physiology
Child terms with annotated genes: Pseudobulbar affect (3); Pseudobulbar paralysis (23)
